Melanocyte, Skin, Extra-Mammary Paget’s Disease
Homo sapiens, CellMarker 2.0

Cell Ontology: CL:0000148
Papers: The Msi1-mTOR pathway drives the pathogenesis of mammary and extramammary Paget's disease. Cell research 2020 (PMID 32457396)
Tissue: Skin
Condition: Extra-Mammary Paget’s Disease

Marker genes (1):
- MLANA (melan-A): experiment (PMID 32457396)
